regulation of spontaneous synaptic transmission
Gallus gallus, Gene Ontology annotations

Any process that modulates the frequency, rate or extent of spontaneous synaptic transmission.

Identifier: GO:0150003
Parent terms: is a modulation of chemical synaptic transmission
Regulates: regulates spontaneous synaptic transmission
Child terms with annotated genes: regulation of spontaneous neurotransmitter secretion (1)
Aspect: biological process
Evidence codes: IEA electronic annotation

Genes annotated directly (1):
- APP (amyloid beta precursor protein): involved in, IEA

Further genes annotated to more specific terms (1):
- PARK2 (parkin RBR E3 ubiquitin protein ligase)
